Seh1l
Mus musculus, miEAA, NPInter mature

microRNAs (17):
mmu-miR-421-3p, mmu-miR-345-3p, mmu-miR-3470a, mmu-miR-302b-3p, mmu-miR-302c-3p, mmu-miR-598-3p, mmu-miR-743b-3p, mmu-miR-1949, mmu-miR-743a-3p, mmu-miR-202-3p, mmu-miR-27b-3p, mmu-miR-467f, mmu-miR-27a-3p, mmu-miR-466f-3p, mmu-miR-127-3p, mmu-miR-1981-5p, mmu-miR-411-3p
